Organism: Homo sapiens
Source: Enrichr library Virus-Host PPI P-HIPSTer 2020
Set type: human proteins that interact, or are predicted to interact, with a virus or viral protein
Resource: http://phipster.org/

Genes (13):
- ARHGEF4 (Rho guanine nucleotide exchange factor 4)
- BAG3 (BAG cochaperone 3)
- ESR1 (estrogen receptor 1)
- FCGRT (Fc gamma receptor and transporter)
- FN1 (fibronectin 1)
- GRB2 (growth factor receptor bound protein 2)
- HLA-B (major histocompatibility complex, class I, B)
- HLA-C (major histocompatibility complex, class I, C)
- RB1 (RB transcriptional corepressor 1)
- RBL1 (RB transcriptional corepressor like 1)
- RBL2 (RB transcriptional corepressor like 2)
- SRC (SRC proto-oncogene, non-receptor tyrosine kinase)
- VARS1 (valyl-tRNA synthetase 1)

Gene list: Human papillomavirus type 114 E7 protein (gene: E7)
